Organism: Mus musculus (genes given as human orthologs)
Source: Harmonizome dataset MPO Gene-Phenotype Associations
Set type: phenotype
Association: gene-phenotype associations from phenotyping studies of knockout mice
Measurement: association by various assays depending on phenotype

Genes (173):
ABCA1, ABCG5, ABRAXAS2, ACSL4, ADAMTS13, ADD1, AGL, AIF1, ANK1, ANXA7, APOE, ARID4A, ARRB2, ASPM, ASXL1, ATP4A, BACH2, BAG1, BAK1, BBS5, BCL2L1, BCL2L11, BMAL1, C1GALT1, CBFB,
CBL, CD47, CDKN1C, CLEC10A, CLEC1B, CLIC1, CLK1, COL4A3, CRLF3, CTSG, DCC, DKC1, DTNBP1, DZANK1, EGR1, ELMOD1, ENC1, ENTPD1, EP300, ERG, FANCA, FANCC, FBXO11, FBXO7, FGF2,
FLT3, FOXP3, FYB1, GALC, GATA1, GHRHR, GIMAP1-GIMAP5, GP1BA, GP1BB, GP9, HBA1, HBP1, HBZ, HPRT1, HYAL2, ID1, IL6ST, INPP5D, ITGA2B, ITGAL, ITGB2, JAK1, JAK2, KISS1R, KIT,
KMT2A, KMT2E, KPNA1, LAIR1, LAMC3, LCN2, LIF, LMO2, LYL1, LYN, MAFG, MDM4, MECOM, MEIS1, MFAP2, MLLT3, MPIG6B, MPL, MTUS1, MYB, MYH9, MYSM1, NBEAL2, NCOA3, NDFIP2,
NFE2, NFE2L2, NGFR, NLRP3, NPM1, NQO2, OSMR, OXR1, PDGFB, PDGFRB, PF4, PGM3, PHTF2, PIK3C2A, PITX3, PLEK, PRF1, PRKDC, PROCR, PROS1, PSPH, PTTG1, RAB27A, RABGGTA, RAD50,
RASA3, RC3H1, RHOF, RPL27A, RRM2B, RTBDN, RUNX1, SERPINB2, SH2B3, SIRPA, SIRT2, SLC19A2, SLC38A10, SLC4A1, SLX4, SMAP1, SNAI2, SOCS1, SPSB2, ST3GAL4, STEAP3, STIM1, STX11, SUZ12, TET2,
THBS2, THPO, TOM1L2, TP53, TPMT, TREML1, TSPAN33, TTC7A, TUBB1, TWF1, TWSG1, UNC13D, UNC93B1, USP18, USP38, WAS, WDR1, WTAP, XBP1, ZC3H12A, ZFP36, ZFP36L2, ZFPM1

Gene list: abnormal platelet cell number
anomaly in the normal numbers of the non-nucleated cells found in the blood and involved in blood coagulation (Mammalian Phenotype Ontology, MP_0011898)
Link: http://www.informatics.jax.org/searches/Phat.cgi?id=MP:0011898
